Signaling by NTRK1 (TRKA)
Rattus norvegicus, Reactome, Enrichment Map gene sets

Identifier: 10184573
Note: members projected from human orthologs

Genes (64):
- Ap2a1 (adaptor related protein complex 2 subunit alpha 1)
- Ap2a2 (adaptor related protein complex 2 subunit alpha 2)
- Ap2b1 (adaptor related protein complex 2 subunit beta 1)
- Ap2m1 (adaptor related protein complex 2 subunit mu 1)
- Ap2s1 (adaptor related protein complex 2 subunit sigma 1)
- Atf1 (activating transcription factor 1)
- Braf (B-Raf proto-oncogene, serine/threonine kinase)
- Chd4 (chromodomain helicase DNA binding protein 4)
- Clta (clathrin, light chain A)
- Cltc (clathrin heavy chain)
- Crk (CRK proto-oncogene, adaptor protein)
- Crkl (CRK like proto-oncogene, adaptor protein)
- Dnal4 (dynein, axonemal, light chain 4)
- Dusp3 (dual specificity phosphatase 3)
- Dusp4 (dual specificity phosphatase 4)
- Dusp6 (dual specificity phosphatase 6)
- Dusp7 (dual specificity phosphatase 7)
- Egr2 (early growth response 2)
- Frs2 (fibroblast growth factor receptor substrate 2)
- Grb2 (growth factor receptor bound protein 2)
- Hras (HRas proto-oncogene, GTPase)
- Irs1 (insulin receptor substrate 1)
- Irs2 (insulin receptor substrate 2)
- Kidins220 (kinase D-interacting substrate 220)
- Kras (KRAS proto-oncogene, GTPase)
- Map2k1 (mitogen activated protein kinase kinase 1)
- Map2k2 (mitogen activated protein kinase kinase 2)
- Mapk1 (mitogen activated protein kinase 1)
- Mapk11 (mitogen-activated protein kinase 11)
- Mapk14 (mitogen activated protein kinase 14)
- Mapk3 (mitogen activated protein kinase 3)
- Mapk7 (mitogen-activated protein kinase 7)
- Mapkapk2 (MAPK activated protein kinase 2)
- Mapkapk3 (MAPK activated protein kinase 3)
- Nab2 (Ngfi-A binding protein 2)
- Ngf (nerve growth factor)
- Nras (NRAS proto-oncogene, GTPase)
- Ntrk1 (neurotrophic receptor tyrosine kinase 1)
- Pik3ca (phosphatidylinositol-4,5-bisphosphate 3-kinase, catalytic subunit alpha)
- Pik3cb (phosphatidylinositol-4,5-bisphosphate 3-kinase, catalytic subunit beta)
- Pik3r1 (phosphoinositide-3-kinase regulatory subunit 1)
- Pik3r2 (phosphoinositide-3-kinase regulatory subunit 2)
- Ppp2ca (protein phosphatase 2 catalytic subunit alpha)
- Ppp2cb (protein phosphatase 2 catalytic subunit beta)
- Ppp2r1a (protein phosphatase 2 scaffold subunit A alpha)
- Ppp2r1b (protein phosphatase 2 scaffold subunit A beta)
- Ppp2r5d (protein phosphatase 2, regulatory subunit B', delta)
- Ralgds (ral guanine nucleotide dissociation stimulator)
- Rap1a (RAP1A, member of RAS oncogene family)
- Rapgef1 (Rap guanine nucleotide exchange factor 1)
- Rhoa (ras homolog family member A)
- Rps6ka1 (ribosomal protein S6 kinase A1)
- Rps6ka2 (ribosomal protein S6 kinase A2)
- Rps6ka3 (ribosomal protein S6 kinase A3)
- Rps6ka5 (ribosomal protein S6 kinase A5)
- Sgk1 (serum/glucocorticoid regulated kinase 1)
- Sh3gl2 (SH3 domain containing GRB2 like 2, endophilin A1)
- Shc1 (SHC adaptor protein 1)
- Shc2 (SHC adaptor protein 2)
- Shc3 (SHC adaptor protein 3)
- Sos1 (SOS Ras/Rac guanine nucleotide exchange factor 1)
- Srf (serum response factor)
- Vrk3 (VRK serine/threonine kinase 3)
- Ywhab (tyrosine 3-monooxygenase/tryptophan 5-monooxygenase activation protein, beta)
